Organism: Canis lupus familiaris
Source: Gene Ontology annotations
Aspect: biological process
Evidence codes: IBA biological aspect of ancestor; IEA electronic annotation

Genes annotated directly (3):
- SLX1A (structure-specific endonuclease subunit SLX1A): involved in, IEA
- SLX4 (SLX4 structure-specific endonuclease subunit): involved in, IEA
- XRCC3 (X-ray repair cross complementing 3): involved in, IBA; IEA

GO term: t-circle formation
A telomere maintenance process that results in the formation of a telomeric circle, or t-circle. A t-circle is an extrachromosomal duplex or single-stranded circular DNA molecule composed of t-arrays. T-circles are involved in the control of telomere length via alternative-lengthening of telomeres (ALT) pathway and telomere rapid deletion (TRD).
Identifier: GO:0090656
Synonyms: telomeric circle formation
Parent terms: is a formation of extrachromosomal circular DNA; part of telomere maintenance via telomere trimming
